# histone mRNA metabolic process

Organism: Rattus norvegicus
Source: Gene Ontology annotations
Aspect: biological process
Evidence codes: IEA electronic annotation; ISO sequence orthology; ISS sequence or structural similarity

The chemical reactions and pathways involving an mRNA encoding a histone.

Genes annotated directly (3):
- Mblac1 (metallo-beta-lactamase domain containing 1): involved in, ISS; IEA; ISO
- Ncbp1 (nuclear cap binding protein subunit 1): involved in, IEA; ISO
- Ncbp2 (nuclear cap binding protein subunit 2): involved in, ISO

Further genes annotated to more specific terms (20):
- Tent2 (terminal nucleotidyltransferase 2)
- Exosc4 (exosome component 4)
- Lsm11 (LSM11, U7 small nuclear RNA associated)
- Ssb (small RNA binding exonuclease protection factor La)
- Lsm1 (LSM1 homolog, mRNA degradation associated)
- Ssbl1 (small RNA binding exonuclease protection factor La like 1)
- Fip1l1 (factor interacting with PAPOLA and CPSF1)
- Tent4b (terminal nucleotidyltransferase 4B)
- Lsm10 (LSM10, U7 small nuclear RNA associated)
- Slbp (stem-loop histone mRNA binding protein)
- Xrn1 (5'-3' exoribonuclease 1)
- Upf1 (UPF1, RNA helicase and ATPase)
- Zfp473 (zinc finger protein 473)
- Slbpl (stem-loop binding protein like)
- Exosc10 (exosome component 10)
- Mtpap (mitochondrial poly(A) polymerase)
- Dcp2 (decapping mRNA 2)
- Cpsf3 (cleavage and polyadenylation specific factor 3)
- Atm (ATM serine/threonine kinase)
- Cpsf2 (cleavage and polyadenylation specific factor 2)

Identifier: GO:0008334
Synonyms: histone mRNA metabolism
Parent terms: is a mRNA metabolic process
Child terms with annotated genes: mRNA 3'-end processing by stem-loop binding and cleavage (8); histone mRNA catabolic process (12)
